Gene set: FGR
Organism: Homo sapiens
Source: Harmonizome dataset KEA Substrates of Kinases
Set type: kinase
Association: substrate-kinase associations from low-throughput or high-throughput phosphoproteomics data
Measurement: association by data aggregation
FGR proto-oncogene, Src family tyrosine kinase. This gene is a member of the Src family of protein tyrosine kinases (PTKs). The encoded protein contains N-terminal sites for myristylation and palmitylation, a PTK domain, and SH2 and SH3 domains which are involved in mediating protein-protein interactions with phosphotyrosine-containing and proline-rich motifs, respectively. The protein localizes to plasma membrane ruffles, and functions as a negative regulator of cell migration and adhesion triggered by the beta-2 integrin signal transduction pathway. Infection with Epstein-Barr virus results in the overexpression of this gene. Multiple alternatively spliced variants, encoding the same protein, have been identified. [provided by RefSeq, Jul 2008] (NCBI Entrez Gene Database, 2268)
Link: http://www.ncbi.nlm.nih.gov/gene/2268

Genes (8):
SYK, SNCA, SRC, PTK2, CSNK2A1, HCLS1, PLD2, FGR
